cystic fibrosis transmembrane conductance regulator (cftr) and beta 2 adrenergic receptor (b2ar) pathway
Homo sapiens, Harmonizome dataset Biocarta Pathways

Link: http://cgap.nci.nih.gov/Pathways/BioCarta/h_cftrPathway
Set type: pathway
Association: protein-pathway associations from curated pathways
Measurement: association by literature curation

Genes (20):
ADCY1, ADRB2, AGT, CCL11, CCL4, CFTR, CXCL12, EDN1, EZR, F2, GNAS, GNB1, GNGT1, NHERF1, PRKACB, PRKACG, PRKAR1A, PRKAR1B, PRKAR2A, PRKAR2B
